# store-operated calcium entry (GO:0002115)

Organism: Drosophila melanogaster
Source: FlyEnrichr library GO Biological Process GeneRIF Predicted zscore
Set type: genes predicted for the term from their co-expression with genes already linked to it

Genes (73):
- Als2 (Amyotrophic lateral sclerosis 2)
- anchor (anchor)
- Apc (APC-like)
- Atg2 (Autophagy-related 2)
- babo (baboon)
- bchs (blue cheese)
- Bruce (BIR repeat containing ubiquitin-conjugating enzyme)
- bun (bunched)
- C3G (C3G guanyl-nucleotide exchange factor)
- CG3632 (uncharacterized protein)
- chico (chico)
- Dhc64C (Dynein heavy chain 64C)
- DIP2 (DISCO Interacting Protein 2)
- disp (dispatched)
- Dscam1 (Down syndrome cell adhesion molecule 1)
- Dys (Dystrophin)
- ema (endosomal maturation defective)
- ens (ensconsin)
- Fak (Focal adhesion kinase)
- gig (gigas)
- Gprk2 (G protein-coupled receptor kinase 2)
- gzl (godzilla E3 ubiquitin protein ligase)
- Hcs (Holocarboxylase synthetase)
- HDAC4 (Histone deacetylase 4)
- Hip14 (Huntingtin-interacting protein 14)
- Hipk (Homeodomain interacting protein kinase)
- htt (huntingtin)
- Ire1 (Inositol-requiring enzyme-1)
- Kdm2 (Lysine demethylase 2)
- Lrrk (Leucine-rich repeat kinase)
- mbc (myoblast city)
- Mbs (Myosin binding subunit)
- Mctp (Multiple C2 domain and transmembrane region protein)
- mib1 (mind bomb 1)
- mle (maleless)
- Mondo (mondo)
- Nf1 (Neurofibromin 1)
- norpA (no receptor potential A)
- PAPLA1 (Phosphatidic Acid Phospholipase A1)
- par-1 (par-1)
- Pcf11 (Pcf11 cleavage and polyadenylation factor subunit)
- per (period)
- pigs (pickled eggs)
- Pkn (Protein kinase N)
- poe (purity of essence)
- Ptp4E (Protein tyrosine phosphatase 4E)
- Rbcn-3A (Rabconnectin-3A)
- RhoGEF2 (Rho guanine nucleotide exchange factor 2)
- Sara (Smad anchor for receptor activation)
- sbr (small bristles)
- SCAR (SCAR)
- scrib (scribble)
- Sec16 (Secretory 16)
- shn (schnurri)
- Sik3 (Salt-inducible kinase 3)
- Slik (Sterile20-like kinase)
- Sos (Son of sevenless)
- spen (split ends)
- spg (sponge)
- Stat92E (Signal-transducer and activator of transcription protein at 92E)
- subdued (subdued)
- Sulf1 (Sulfated)
- Synj (Synaptojanin)
- Ten-m (Tenascin major)
- Tnks (tankyrase)
- tud (tudor)
- unc-13 (unc-13)
- Vha100-1 (Vacuolar H[+] ATPase 100kD subunit 1)
- vri (vrille)
- Wdr62 (WD repeat domain 62)
- wnd (wallenda)
- Wnk (Wnk kinase)
- wrd (well-rounded)
